MOUTH
Homo sapiens, Enrichr library TISSUES Experimental 2025

Set type: genes or proteins expressed in a tissue or cell type
Resource: https://tissues.jensenlab.org/Search

Genes (1984):
TUBGCP6, TMED4, DISP3, NUDT9, IFNA2, DNA2, HLA-A, SNRNP25, LYPLA2, ZNF614, IL36R, SCTR, TNS2, COMMD7, OR51M1, POLL, CACNG1, TCEA2, SNTA1, IFNA10, ARL8A, TMEM135, ZNF233, HIP1R, TMEM138,
CFAP126, LMAN2, EPB41, RSPO1, SPRR2E, GOLGA7B, TAFA2, NELFCD, YBX1, PCGF3, PLEKHG1, KCNG1, TNFSF9, RAD23A, SEC62, CAPN1, ULK3, NR4A1, RHBDF1, UPF1, ANKRD11, BARHL2, FBXO2, ANKS4B, PCID2,
HMGN3, GDPD5, MAN2B1, IL1RAPL1, FSTL4, TUSC3, KRT33A, CHMP2A, UBL5, GUCD1, WDR74, EIF4A2, PRR11, UBL4B, CPNE6, BPIFA2, BRINP2, APCDD1L, TMEM156, HDGF, TAF5, MTMR10, RCOR3, ZNF165, SUPT4H1,
NAGLU, IGSF8, PLA2G5, LGSN, SLC5A10, PRDM5, BTBD2, TADA2B, TMEM54, MSI2, RAB24, TEF, DYNC2I2, ACADM, PTN, KRT40, TXK, EYA2, MYLIP, BCKDK, TACSTD2, SET, TENT5B, TDP2, MAD2L1BP,
S100A5, KDM3B, RPL35, COL13A1, PCSK4, MMP26, FAM161A, GTF2F1, MS4A8, SCEL, KCTD14, ARF6, TRABD2A, RAB19, NHERF2, CELA3A, TENT5D, BTN1A1, ASB15, COG3, KLHL33, CABP5, SEM1, IFNA5, ELAC2,
ATP5F1A, USF2, TEKT3, RPS18, INSC, CCDC17, BCKDHA, ACER1, SLC35D3, COA3, RPL6, RESP18, LGR5, CFAP299, KRT5, BCL6B, JUN, DGLUCY, CC2D1A, MC4R, ASIC2, TMEM63C, SAMD15, ELP2, ADGRL2,
NDST2, SYBU, DQX1, ZNF660, MTFR1L, GPR137, MFAP4, ARID1B, FFAR4, COX7A1, DZIP1L, PHAX, ITGB1BP1, IP6K2, RTF2, SYT17, PYGO2, ETV6, SSC5D, NMNAT2, ZNF573, TMED10, UNC5CL, DIRAS3, MAP3K7CL,
DBI, GPR31, VWC2, PAQR9, IDH3A, LAMTOR1, MTUS2, TOMM22, EMC9, CST2, LIFR, TRAPPC1, CRABP1, NANOS3, C5AR2, IFT27, GPR83, RPS29, CEACAM4, TBL2, PCCB, CCL28, SKA1, ANKRD34B, PRR27,
SEPHS1, NCAPH2, EFCAB6, NUP210L, PRRC1, WDHD1, EIF4H, DPH7, GPS1, COX7A2, UCN3, NSUN2, SLCO1A2, RASSF7, DNAH10, FLG2, TMEM205, MSX1, IL9R, CFAP161, EIF2S3B, HMX2, MAPK4, EZH1, NDUFAF8,
STRBP, CIAO1, CDT1, KAT5, IFNB1, CLDN9, CETN1, CABP1, OPTC, DCTN1, DERL3, TTLL6, HOXB3, EFCAB10, UNC93A, SAMHD1, PCSK6, HCRT, ZNF90, LRRC53, DSTN, EMX1, RALY, XAB2, ALG8,
TMEM132C, MAB21L3, TIMM17B, NHS, PDCD2, CALHM3, PPP4C, AP2A2, ADGRB3, ZFAND1, ZG16B, TEAD4, DNAJC1, ATP5MC3, NDUFS1, ATP5MK, TMEM184A, TMEM35B, AGBL5, LPIN3, HBA2, RPL10L, TFAP2A, IRF9, SIL1,
TM9SF1, CDC25C, IGSF11, AFAP1L1, KIF11, HSBP1L1, SEC61B, SCN2B, MAP3K15, CDK4, CYLC1, CST1, NOP58, SEMA3E, C1GALT1, KCNQ3, MCRS1, NTN3, ODAM, IFNA13, UBE2K, HACL2, STX11, MGP, RBKS,
CDC42EP5, SHISA6, AFF3, MMP24, ALAS2, ADAMTS12, ZNF530, GMPR2, PCDHB12, LRRN4, KRTDAP, RPL22L1, MINK1, PPEF1, DMAC2, FAM120AOS, NLRP7, ZNF638, SLC35B1, USP8, DRICH1, UBQLN4, CEP41, MSTN, SAXO5,
SPINK8, RAB26, RBL2, H1-2, DNAH7, ARGLU1, HNRNPA2B1, DNM1L, NEB, SLC4A9, BSX, IRF1, DAB2IP, IZUMO3, GBA1, ARF5, FIS1, UBE2H, BSPH1, DRC10, LTB4R2, NUMB, TRIM46, IL7, RUNDC3A,
ACSL6, SPATA17, POLR2L, PPP4R4, SAMD14, PPIF, SLC35A1, IFNA16, ZBTB38, ENPP4, GARIN6, FBXO25, MAU2, WNT8A, MRPL55, PLEKHS1, DRC7, USH1G, HLA-DQA2, ZNF827, KDELR3, NLRP13, HSCB, CALHM4, DHH,
SNAP47, POU3F4, OXR1, NRROS, MTURN, PCIF1, TOMM20, CCR9, TDRD10, KRT86, TRPA1, ZP2, ZFR2, THRAP3, ADGRF4, CD59, IAH1, PHACTR3, SP100, HYAL4, RELA, AK3, KATNAL1, CSNK2B, STX16,
GPER1, POLR2C, ALAD, HES3, BUD23, MCM10, SLC51B, TEX14, FGL1, RBL1, INPPL1, UBE2U, PLAAT5, NUDT5, FAM133A, CIB1, DNAJC3, MTIF3, RPL5, BABAM1, INO80E, OTUD7A, SSTR3, SYNGR1, DNAAF1,
CCNG1, PIGQ, RPS27L, IL2RG, GAMT, RPS3, KCNJ13, KLHDC8A, ANGPTL6, SLFN13, IL18R1, ZNF474, EN1, ELF2, TMEM9, FIP1L1, KHNYN, RPS14, PRPS2, PRDM8, PNLIPRP3, VAT1, LMAN1, KCNJ15, HTN1,
FLACC1, RXRG, ISG15, SLC20A2, ECSIT, GNB2, DDX60, WNT7B, B3GALNT1, OVCH1, ZC3H14, PLAAT2, DLEC1, WDR83OS, COPS4, SPATA9, PDCD1LG2, CCDC7, MYH2, POPDC3, COMMD6, FBLIM1, CDC25A, ATP5PF, TRIM16,
DNAI4, GJB5, ZSWIM7, ATP5MJ, KRT79, ZNF620, METTL23, SUMF1, MYL6, LRRC8C, CCDC15, XK, DNAH9, ATM, SLC31A1, BCL9L, SSNA1, TBPL2, RRP36, CYREN, NINJ1, KRT38, RTP3, AGBL4, SWI5,
KCNS2, SYT5, PIAS3, SECISBP2L, RETNLB, DRC11, VPS37B, COX6B1, LARGE2, SDF2L1, DNAI1, SNX9, RLN3, NME3, MGST3, FAM186A, NOP53, TJP3, RNASE9, BHLHA9, PLEKHM3, EIF2D, AGR2, SLC9A1, INPP5K,
CDH26, KEL, ADAM29, GPR173, FHL5, ZBTB8A, TARDBP, TBX19, NRIP3, TMEM200A, TSPAN4, KIAA1217, HECW2, TRIM25, HEATR9, ESR2, TMEM215, SLC44A2, TNNI1, CEP72, NAALAD2, TDO2, CYB5B, NKPD1, MT2A,
MTA2, PRR15L, GPS2, KIF2C, PWP1, GGT6, MRPL16, LSM11, NLRP4, MRPL19, CXCR4, HLA-DPA1, DNAI7, KLHL31, LRRC18, S100A14, GSG1L, EPHA2, RAPGEF2, POLE4, CTTN, PARM1, PCDHB10, ETV1, MAP3K19,
IL25, TIMM10, CALML5, PTCHD4, BLOC1S2, OSTC, IMPDH2, FXYD5, TMEM212, HOXB9, NUCB2, YPEL3, SLC2A4RG, CDIPT, CYP2S1, FAM110D, DEPDC1B, SLC19A3, RCBTB2, LOC102724560, MRPL43, PIGF, LNP1, OR51Q1, TNFSF4,
XKRX, KRT24, CCDC167, GBA2, MKX, DEAF1, HMG20B, E2F4, DLGAP2, RSPH9, LY6D, PLXND1, CRLS1, SDR42E2, SLC27A2, OTOP1, DCAF8L1, YKT6, NNT, EPHA10, SFRP2, CPSF4, KCNE5, OR8K1, NONO,
RXRB, SMCO1, ANKRD13A, H3-4, SYT6, POLD2, SMTNL1, GABRA4, IL33, ESPL1, MRPL10, ATP5MC1, LRBA, TNFSF18, MPPE1, PPFIBP2, ADCY6, CENPU, ECHS1, ADAMTS14, LRRC74A, TNFSF14, MMD2, PRDM14, DHX38,
PRR33, RFX8, ERICH3, CHRFAM7A, CRHR2, VDAC2, XBP1, MSI1, CABP7, MMP16, GAS2L2, MED4, CHIA, SSBP2, SC5D, CPSF6, BICD1, BHLHE23, TNK2, CHKA, CAMK1G, LEMD1, TBC1D28, EDF1, TCIRG1,
MCF2, NDRG1, ATP6V0A4, HTR1E, BPIFB1, BEND4, DNMT3L, ZNF214, AGBL1, ANXA1, GABARAP, HLA-DRA, PPP1R15B, ACSF2, ASPM, KRT33B, LENEP, GINS4, TNFRSF1A, SYT9, RNF207, DNMT3B, ZER1, SRPX2, TREM1,
TRIM29, PRB4, USP39, NARS1, INO80B, OR10X1, CALML3, PCARE, TMEM39A, ANG, CLN3, ASIC3, TMC4, IPCEF1, MT1H, PARP3, ZFP2, SMARCD2, SLC25A27, ORMDL3, CRELD1, ZSWIM8, BARHL1, FFAR3, GLIPR1L2,
LRRC26, MAGEA11, SLC35H1, LRRC43, OTOP3, PER1, RUVBL2, RBCK1, HLA-C, NAXE, IFNA14, PAICS, CALM2, CIAO3, FGFR1OP2, DNAJC21, PLEKHB1, TMC2, PCBP4, BET1L, DYNLRB2, MUC5B, MTCL1, DNAJC7, TC2N,
HARS1, ACTL6A, FOXN1, CD36, TMEM14C, PEBP4, SS18L2, GPR139, ANGPTL5, ABCA12, ROPN1L, ITIH3, MANBAL, NELFB, RNASE8, OXER1, ABCG4, NDUFA8, TMEM208, TRIR, VPS4B, OSR1, WRNIP1, KLF3, SPDYC,
CIB3, GSC2, CDHR4, ALDH6A1, NACA, NUP98, KARS1, DYM, AMY2A, DUOXA2, RPSA, KIAA2013, RIMKLA, RNF146, CST3, NUSAP1, ANXA9, CRK, SRSF2, GET3, RASAL1, TMEM101, ENO4, TRAF3IP2, AP2S1,
CLCC1, SGO1, GATA6, DGCR6L, ZNF695, TOP2B, TGM6, VSIG10L, ZSCAN20, NDUFA6, CHRM1, SPIDR, ZIK1, RFPL4A, CNN1, RNPC3, COL19A1, DHRS2, ATP6V0B, H3C7, ARAP1, MRGPRD, HNRNPLL, COPG2, BOD1,
GLOD5, PPIL2, LRIT2, MGAT5B, IFNA4, CLIC3, TMUB2, TMEM132A, TCP11X2, GALNT1, POMT1, H4C7, TRIM49C, NDUFAF4, KCNE1, ADGRG4, ILF2, ALG5, CBX1, OXCT2, CLPTM1, PTPRD, NCAM2, CMTM2, AGMO,
SPAG8, TMSB4X, ANKRD30A, IFNA7, PIH1D2, POLD4, TBC1D17, RAET1E, ARV1, LETMD1, GCM2, PCP4, CDH23, IFNA8, ATRAID, DIRAS2, USP19, SCG2, KANK2, SSMEM1, CDK9, RFPL4AL1, GIPC3, CORO1C, PLAAT3,
CACNG5, CLDN6, PLAAT4, CIRBP, HACD1, AFG3L2, SUPT6H, ARIH2, KLB, CDK2AP2, ZNF804A, ANP32A, TFG, SLC16A6, ZNF66, GLT6D1, CCDC60, ALAS1, GSE1, LTF, MYH15, SYPL2, TM4SF5, SELENON, ZBED11,
SLC41A3, DCAKD, CXCL17, KRT37, SEC11A, FUOM, IFNA21, SRRM4, GHITM, BPIFB2, ESRP2, ACAD9, KLK8, SPINT2, AIM2, FKBP5, TOMM6, CCDC158, POTEC, BHLHA15, TBX4, CTSV, CES5A, TPRG1L, TTC38,
ERCC5, PEX5, VAPB, WEE2, CASP5, NDUFA3, SPDYE3, PRPF31, ANKRD61, DPPA5, CENPI, PTF1A, TSPAN1, ANKH, ZMYND10, PSENEN, GOT1L1, AMY2B, RPL27A, TINAGL1, PRTG, ADGRE1, SIGLECL1, LSM4, MCM3AP,
PHYHD1, DPT, KRT76, GPR150, CTNNA3, CST4, PCDH8, GNA11, KDM4E, DEDD, HIGD2A, SUPT20H, ERCC3, MBD6, EPGN, CHERP, ATP5ME, LGALS1, CLEC4C, RBM39, LEKR1, RPS3A, CENPA, GTF3A, KRT36,
GRIN2D, AKT2, CUL4A, KIF5C, TNIP3, NT5DC4, NFYC, DIAPH1, ALG9, FMNL2, EXTL1, DRD1, FOXN4, TMEM50A, IL22RA1, CCKAR, PAF1, RPS12, FAM78B, ZNF239, ACY1, TUT1, PXT1, CPB1, DEFB1,
SIX1, ZNF709, CNBD2, HESX1, NSFL1C, GLTP, ADGRG3, NIT2, KLK1, CCR3, ADAD1, NOTO, QTRT1, PADI3, IRF2, TEDC2, DNAJB12, DPYSL4, POGZ, MAP7D2, SUGP1, DEFA1, KRT1, SENP6, MROH9,
HDDC3, ANKRD20A1, TNFRSF11B, GULP1, KRT83, ANO3, TMED2, VAPA, LOC102723553, MAZ, ZNF487, CINP, QDPR, COXFA4, RTP5, RGMB, TFF3, DERA, NDUFB4, CCNB1IP1, SPDEF, AFMID, EIF3J, TPT1, TMEM126A,
ZNF81, SLC25A3, CREG1, TCEA3, COQ4, SLC22A14, LANCL3, RAB21, MAGED4, FSIP2, CCDC198, PDZRN3, ACSBG1, ABR, SPATS2L, REP15, GUCA1B, SYMPK, ARL2, TRIM67, TSPAN12, BTBD8, DPPA2, AQP5, ENAM,
KCNJ6, MED8, GPR160, HSP90AA1, NMT1, BACE2, BCCIP, DBX1, GOLGA2, ZXDA, CYB561A3, PCYT1B, SSR4, HNF4G, ELF3, TMIGD1, GRAMD1A, USP54, KRT31, HTR1D, FGFBP2, OXLD1, RING1, FGF9, MUC7,
GMNC, CRISP3, PIEZO1, P4HB, ATG4B, SMG7, SCGB3A1, C4BPB, SLC39A5, SELENOF, VEGFB, GGN, PIK3C3, PRR7, SORCS1, MRFAP1, RIC3, MGMT, KHDC3L, BEND6, PSMB11, PLXNB2, RRM2, IL1A, AQP11,
EXT2, PRSS55, RORC, HACD3, LRFN2, ASDURF, PRR36, NELL1, PNPLA2, ARMC3, UNC119, IDS, TMEM233, FOXD3, AP1M2, JHY, CDK5RAP1, DAZAP1, PKNOX2, CD37, KASH5, SLC6A14, PHF12, KMT5A, CENPF,
ING5, KRT6C, FMN2, TCN1, HOXC8, ROMO1, HID1, VPS52, PPEF2, DBN1, OR2K2, P2RX2, MCHR1, RPL28, WFDC2, SSTR4, LUC7L, BOC, SAA2, FHIP2B, SLC60A1, HLA-DMB, PNMA8B, FSIP1, SDHAF2,
CNN2, EFNA2, KIAA1671, SMPD1, EEF2, GORASP1, TLR9, SGTB, DBNDD2, CCDC159, RPS27, TAS2R42, CIP2A, UGT1A4, RAB5IF, BPTF, NDUFA12, ADCY1, LYPD2, KIAA2012, FBXO3, MRPS22, EPB41L1, ACO2, SLC35A4,
ATN1, MAGEB17, SNTN, EPS8L3, GOLPH3, ATP1A4, FBXW10B, TSC22D1, OR9K2, GJD4, SLC35F4, GPR135, APOBEC3H, DEPDC4, METTL21C, SLC22A17, MATK, KRT77, KLC4, RPS15, SYNGR2, RPL23A, PRH2, PSME4, UBE2N,
DCHS2, NHSL3, NGDN, ANKRD34C, ADIG, RMND5B, FOXS1, SLC71A1, PROM2, ATP5PD, HNRNPK, H1-3, ZRANB3, KPNA7, MMP10, ISOC2, CNN3, YIPF5, COX5B, AGPAT2, UBE2J2, PLXNB3, ADGRD1, IFNA6, WASHC3,
HEY2, EME1, CELSR3, FSD2, NWD2, NDUFS7, CLCNKB, B3GALT2, RPL10A, TMEM167A, SLC25A28, BDKRB2, CRACR2B, EIF3K, DMRTC2, ZFYVE21, PCDHA6, KIF6, MPHOSPH8, LRRC73, ARL4A, PLK5, BARX2, URI1, DEFB131A,
FBXO32, LRTM3, RALGAPA2, PTPRQ, NCBP2L, G3BP1, PLA2G4E, TSR3, SPOUT1, VPS54, COX16, PABPC1, TMEM63A, ANP32B, AJAP1, TRAM1, HMGB1, SLAIN2, SMR3B, PTMS, MYRF, PNLIP, CCDC180, BEGAIN, CECR2,
NAP1L3, NPEPPS, FES, GHDC, ALDH3A1, SPARCL1, OAS2, DNM2, DNAH3, RAB3D, KDM1A, MGAT4D, ZFYVE19, SF3B1, SPRR3, IMPA2, USP44, CD40, TBC1D13, IL13, U2AF1L4, TOB1, SLC38A4, GRK7, MYB,
RPGRIP1, TULP2, RPS6KB2, SH2B1, CENPE, KIF23, GFPT1, TGM5, KCNJ10, CASTOR2, UCHL5, PNPLA4, SMCO4, RYR3, CCDC91, SIM2, ANXA2, STK16, GGA1, DMTF1, CNOT8, TP53AIP1, PCBP1, FAM9B, ZNF425,
GOLGA8A, CRACR2A, GALE, CCDC150, PDE11A, RPRD1A, PNKP, AMY1A, SMARCA4, CCDC172, ZFAND5, SPNS2, HLA-DMA, HUNK, LAMTOR2, PODNL1, RBMX, CRTC2, PDLIM7, CDCA2, TMEM106B, FOXF1, KLHL4, PPP2CB, EML3,
GREM1, SMN2, RFXANK, AGBL2, NBEAL2, IFT20, PLIN5, DIAPH3, SERINC2, SLC17A3, SPRR2F, C1QTNF2, PLA2G10, PCSK9, ZNF280D, CYB5R1, TMEM59, RMP64, PCBP3, SNRNP35, GRXCR1, ANO10, HPS1, TAF1C, MELK,
LGALS7B, CDH4, MYF5, EDA, TPPP2, POTEG, PIM3, TRPM6, SCN1A, BUB1, PDZD8, FGF5, TMEM26, H2AP, AGRP, EIF4B, DCN, RPL19, PDHX, FAM174B, SPRR2A, CHD3, PEX19, AAMP, GAL3ST4,
SLPI, STK25, SLC22A3, NPC1, TRIM59, LRTM1, PTCH2, DTX2, TSC22D3, XYLT1, SNURF, MYOD1, PCYOX1, PCYT2, MAP3K1, CHODL, ADAMTS20, RNF17, NUDT14, TEKT2, OR1Q1, GPAA1, SGCE, DLG1, SF3A2,
AADACL4, PI4K2B, SNX19, RAD54L, DCAF11, NODAL, DMRTA2, PIK3AP1, DLX2, MT1A, MYBBP1A, CCDC181, RPL27, NR5A2, ANAPC16, FAM3B, SCAMP4, ELL2, STATH, LRRC69, SCARB2, TACR1, MYOG, CAMK2N2, KRT71,
YWHAZ, NREP, ORMDL1, CLPS, EVC2, SMUG1, CMAS, SLC25A29, COQ8A, CPA5, SERGEF, COL20A1, POLR2E, ABHD11, NQO1, UBAC1, ETNPPL, NPM1, CEPT1, PYURF, MAGEF1, NUTM1, ATP2A1, SLC14A2, NPY4R2,
ITGA11, SLC31A2, TMEM129, FYTTD1, FARSA, PTBP1, FAM204A, NMD3, DRAXIN, TAS1R1, CUX2, WFDC1, PAPOLB, TMEM80, SURF4, LRRFIP2, AGFG2, IRS4, CD9, SCUBE3, DNAH5, SCMH1, RNF121, SMG5, HAP1,
LRIT3, STAU2, BPNT1, KIF25, ZNF442, CAMTA2, BPNT2, CEACAM1, ARHGAP12, CNTF, SPZ1, ECI1, HTN3, GPR78, NDUFC1, RHPN2, MN1, KRT13, OR6B1, COMT, TNNT1, CTRB2, OBP2A, UCK1, DENND2C,
GMPPB, RNF14, LIN28A, CYP46A1, DYNLL2, CXCL16, ORM1, HAL, NWD1, ZFP36, TBC1D20, CNOT11, API5, NXPE4, LGI1, MROH2A, CIB4, RSPH14, RTP2, RTL4, UTP11, PFDN5, TIFA, RCC2, CAPN9,
VASP, KRT6A, PAXX, CDH12, KCNJ2, PLK2, DPAGT1, CRH, CDC37, TAGLN2, JMJD8, RAB43, MUC4, PRMT8, RGS4, ADAM23, MARCHF10, ANKRD13D, BCAM, HINT2, PLPP5, LRRC72, H2AC12, MSH4, UQCRB,
TMEM256, LAMP5, SARAF, PPP1R12C, ANO1, DMBX1, TMPRSS11B, NUMA1, TESK1, SH2D5, SLC39A9, ALYREF, ITPKB, MTMR2, BDKRB1, CATSPERZ, ALG14, RNASE11, KCNA10, HLA-B, IARS1, RPS4X, KRTAP23-1, HIBADH, NAP1L1,
DCC, CCDC12, POMP, ZNF280A, SKI, IL5RA, SLC9B1, HNRNPH2, PRODH, COQ6, APBA2, MACROD1, KRT34, LHFPL3, AP1G1, POLR3E, RBM34, SMIM15, ANKRD33B, HOXC5, MMADHC, ATP5PO, CD164, CAND2, NOSTRIN,
GRAMD1B, ENOX1, C1GALT1C1, GRM5, HDAC10, KXD1, OTP, VASH2, DHCR24, ACTL8, COX6C, RNF185, EPSTI1, ZNF80, RPL37A, CORO2A, A2ML1, S100Z, GPR137C, F3, PQBP1, GABRB1, CRIM1, CS, KRT75,
OR4C3, PIF1, DISC1, CCDC141, CLEC4D, CCR7, USF1, TSHZ3, ZBTB37, NUDC, B4GALNT4, FAM13A, ZFPM2, CFAP57, CPSF1, ERH, H3C13, ARHGEF3, PNMA3, NFIX, PRB2, ANKUB1, TMEM33, GATA4, SPRR1B,
PAX6, DEFB125, NDUFB1, CGNL1, SERPINB4, ZBTB7B, SLC15A2, FAAP24, TRIP10, HSPA5, CNOT12, PTPRR, MYO1A, PABPN1, CBY1, CHP2, MRAP, RIMS2, ARAF, HSF1, ABCC6, MYEOV, CDC42SE1, P2RY2, RASSF4,
PLXNB1, INSRR, BFAR, UQCRQ, LHB, CNTD1, DNAI2, ENDOU, SOAT1, FBXO44, SEMA3A, MOV10, NDUFS5, PLAAT1, EIF2B4, SREBF1, EEF1D, OTUB1, SSR3, RGCC, GRIA1, PSME3, ABHD12, NSMCE2, SLC9C2,
FASLG, RAD51B, SIX6, DTNB, UCP3, TRAPPC6A, FZD7, SCYL1, MED21, MSMP, HLA-DRB3, GSPT1, S100A8, KRTCAP2, COLEC10, JCHAIN, KIAA1191, CHRNA3, CDH20, EPHX3, KIF21B, LKAAEAR1, TOMM7, SELENOH, SLC38A2,
NCAN, ENAH, EXOC7, LOC100288966, GPR3, GSR, CFAP157, CCDC124, PITX1, RASSF1, NKX3-2, TCTA, FGF3, ANO6, GLI2, TMEM266, HHIP, CNBP, RHOG, NLRP11, KLHL14, CCM2L, CTRB1, KLHL11, TENM1,
WNT5A, NDFIP1, ASTL, DSG1, MYOCD, MON1B, PDK2, TIMCC, MED11, PERP, CYP1A1, ZNF488, COX5A, CD1B, FUNDC2, GLYR1, ACSM5, RRAS, LHX1, POTEB3, KIF14, POTEH, ZNF470, DEFB107B, IFI6,
APOBEC3A_B, ZNF628, GTF3C5, GLIS1, EMC4, SLC22A24, IGF2BP3, SLC2A7, UBASH3B, FRMPD4, SBF1, COMMD3, CDK16, SLC68A1, UBP1, TMEM127, ALPK3, G6PC3, YY2, NELFA, TIGD3, CHCHD2, COL9A3, IRAK3, C1QL2,
TBC1D15, ABHD12B, KCNE4, NLRC5, ZNF569, NT5DC1, UMAD1, CCAR2, RPS19, NLRP5, TRAF7, ATXN7L2, VIPR1, GUCY2C, MGRN1, PRDX1, RER1, RNF149, ENHO, GMPPA, MARCHF7, CROCC2, IVL, FJX1, KCND3,
PEX14, PDE4DIP, NME2, SPAG6, APH1A, SIVA1, GRIK1, LPO, PCGF5, PARP9, LRP5, LLGL2, MICOS10, SYT2, EHMT1, SLX4IP, CMTM4, SUCLA2, SRSF1, DNAJB13, PCDHAC2, PCDHB8, HOXA1, PHF24, COX11,
EFCAB12, HOXA6, PLEKHD1, C2CD4B, ZNF287, CABLES1, MT1X, RPL14, HSPA1A, TKFC, SEC11C, TLX3, HNRNPA1, OR51T1, TRABD, MSMB, HEMK1, LRAT, ASB5, BORA, ERP29, PURG, ZFP42, GOLPH3L, TRAPPC12,
AKAP8L, YIPF4, BUB1B, BRDT, CANX, SLC25A39, PREB, CACNA1E, CA6, RASGRF2, CST5, BIRC7, NEUROG2, GTF2B, RRH, INSM2, ADGRG5, TERB2, EBPL, TMEM74, DDX23, HOXA4, PIM2, LINGO4, SLC13A2,
HOXA9, LMX1B, HLF, ALLC, ORMDL2, GPR19, GPR132, ASB10, CD300LG, COMMD4, FLT3, RPS21, THRSP, HOXC10, ZNF664, IFNA1, ILRUN, RPL36AL, CLPSL2, H1-1, MRGPRE, PABPC3, PPP1R14B, HLA-DQA1, LDLRAP1,
STOML3, EXOC3, IFNA17, DDX41, DHRS9, THSD7B, MTCH1, EDDM3B, LAMTOR4
